PMC7214667 F1
Homo sapiens, Enrichr library PFOCR Pathways 2023

Study: PMC7214667
Set type: genes read from a pathway figure of a published paper
Resource: https://pfocr.wikipathways.org/

Genes (21):
CCL12, CCL2, CXCL10, CXCL11, CXCL9, IL6, IL6R, JAK2, MMP1, MMP1A, MMP3, OSM, OSMR, PIAS3, SOCS3, STAT1, STAT2, STAT3, TNF, TNFSF13B, TYK2
